Juvenile onset (part 2 of 2)
Homo sapiens, Human Phenotype Ontology gene annotations

Onset of signs or symptoms of disease between the age of 5 and 15 years.

Identifier: HP:0003621
Synonyms: Signs and symptoms begin before 15 years of age
Parent terms: is a Pediatric onset

Genes with this phenotype in their diseases, continued:
- MCM2 (minichromosome maintenance complex component 2): autosomal dominant nonsyndromic hearing loss 70 (OMIM:616968)
- MCM3AP: peripheral neuropathy, autosomal recessive, with or without impaired intellectual development (OMIM:618124, 2/4)
- MCM6: Lactose Intolerance, Adult Type (OMIM:223100)
- MCM9: 46,XX ovarian dysgenesis-short stature syndrome (OMIM:616185, 3/3)
- MECR (mitochondrial trans-2-enoyl-CoA reductase): Optic Atrophy 16 (OMIM:620629, 1/2); dystonia, childhood-onset, with optic atrophy and basal ganglia abnormalities (OMIM:617282, 2/7)
- MEFV: autosomal recessive familial Mediterranean fever (OMIM:249100); familial Mediterranean fever, autosomal dominant (OMIM:134610)
- MFN2: neuropathy, hereditary motor and sensory, type 6A (OMIM:601152, 2/10)
- MFSD8: neuronal ceroid lipofuscinosis 7 (OMIM:610951)
- MGME1: mitochondrial DNA depletion syndrome 11 (OMIM:615084)
- MICAL1: epilepsy, familial temporal lobe, 1 (OMIM:600512, 4/12)
- MIEF2: combined oxidative phosphorylation deficiency 49 (OMIM:619024, 1/1)
- MIR2861: (OMIM:613418, 2/2)
- MLIP: myopathy with myalgia, increased serum creatine kinase, and with or without episodic rhabdomyolysis 1 (OMIM:620138, 1/7)
- MMACHC: methylmalonic aciduria and homocystinuria type cblC (OMIM:277400, 25/176)
- MMP13: metaphyseal chondrodysplasia, Spahr type (OMIM:250400, 1/1)
- MMP2: multicentric osteolysis, nodulosis, and arthropathy (OMIM:259600)
- MOCOS: xanthinuria type II (OMIM:603592, 3/5)
- MORC2: Charcot-Marie-Tooth disease axonal type 2Z (OMIM:616688, 2/4)
- MPV17: mitochondrial DNA depletion syndrome 6 (hepatocerebral type) (OMIM:256810, 5/21); Charcot-Marie-Tooth disease, axonal, type 2EE (OMIM:618400)
- MPZ: Charcot-Marie-Tooth disease (OMIM:180800); Charcot-Marie-Tooth disease type 1B (OMIM:118200)
- MPZL2: hearing loss, autosomal recessive 111 (OMIM:618145)
- MRE11: ataxia-telangiectasia-like disorder 1 (OMIM:604391, 1/2)
- MRPS22: ovarian dysgenesis 7 (OMIM:618117, 4/4)
- MSH5 (mutS homolog 5): premature ovarian failure 13 (OMIM:617442, 2/2)
- MTMR14: autosomal dominant centronuclear myopathy (OMIM:160150, 1/4)
- MTRFR: hereditary spastic paraplegia 55 (OMIM:615035, 2/2)
- MVK: porokeratosis 3, disseminated superficial actinic type (OMIM:175900)
- MYBPC3: hypertrophic cardiomyopathy 4 (OMIM:115197, 8/121)
- MYH14: peripheral neuropathy-myopathy-hoarseness-hearing loss syndrome (OMIM:614369, 15/15)
- MYH7: myopathy, myosin storage, autosomal recessive (OMIM:255160, 1/3); dilated cardiomyopathy 1S (OMIM:613426, 7/42)
- MYH9: autosomal dominant nonsyndromic hearing loss 17 (OMIM:603622)
- MYL3: hypertrophic cardiomyopathy 8 (OMIM:608751, 3/3)
- MYMK: Carey-Fineman-Ziter syndrome 1 (OMIM:254940, 1/1)
- MYO1E: focal segmental glomerulosclerosis 6 (OMIM:614131, 1/4)
- MYO3A: hearing loss, autosomal dominant 90 (OMIM:620722)
- MYOZ2: hypertrophic cardiomyopathy 16 (OMIM:613838, 1/1)
- MYPN (myopalladin): dilated cardiomyopathy 1KK (OMIM:615248, 1/8); MYPN-related myopathy (OMIM:617336, 2/4)
- MYRF: encephalitis/encephalopathy, mild, with reversible myelin vacuolization (OMIM:618113, 6/9)
- MYZAP: cardiomyopathy, dilated, 2K (OMIM:620894, 1/2)
- NAGLU: mucopolysaccharidosis type 3B (OMIM:252920, 8/16)
- NAV3: neurodevelopmental disorder with poor or absent speech, dysmorphic facies, and behavioral abnormalities (OMIM:621182, 1/7)
- NCF1: granulomatous disease, chronic, autosomal recessive, cytochrome b-positive, type 1 (OMIM:233700)
- NCF2: granulomatous disease, chronic, autosomal recessive, cytochrome b-positive, type 2 (OMIM:233710)
- NDUFAF6: Fanconi renotubular syndrome 5 (OMIM:618913)
- NDUFS2: Leber Hereditary Optic Neuropathy, Autosomal Recessive  2 (OMIM:620569, 2/3)
- NDUFS3: mitochondrial complex I deficiency, nuclear type 8 (OMIM:618230, 1/1)
- NDUFS8: mitochondrial complex I deficiency, nuclear type 2 (OMIM:618222, 1/1)
- NEFL: Charcot-Marie-Tooth disease type 2E (OMIM:607684, 1/2); Charcot-Marie-Tooth disease dominant intermediate G (OMIM:617882, 1/4); Charcot-Marie-Tooth disease type 1F (OMIM:607734, 5/9)
- NEK8: polycystic kidney disease 8 (OMIM:620903, 3/19)
- NEXN: hypertrophic cardiomyopathy 20 (OMIM:613876, 1/6)
- NFKB1: immunodeficiency, common variable, 12 (OMIM:616576, 1/13)
- NGF: hereditary sensory and autonomic neuropathy type 5 (OMIM:608654, 2/3)
- NHEJ1: Cernunnos-XLF deficiency (OMIM:611291, 3/5)
- NHLH2: hypogonadotropic hypogonadism 27 without anosmia (OMIM:619755, 1/1)
- NHLRC1: Lafora disease 2 (OMIM:620681, 21/22)
- NHP2: dyskeratosis congenita, autosomal recessive 2 (OMIM:613987, 2/2)
- NKX6-2: spastic ataxia 8, autosomal recessive, with hypomyelinating leukodystrophy (OMIM:617560, 1/7)
- NLRP3: Muckle-Wells syndrome (OMIM:191900, 1/2); keratitis fugax hereditaria (OMIM:148200, 29/33)
- NOTCH3 (notch receptor 3): autosomal recessive cerebral arteriopathy with subcortical infarcts and leukoencephalopathy 1 (OMIM:621295, 2/3); familial partial lipodystrophy type 1 (OMIM:608600)
- NPC1 (NPC intracellular cholesterol transporter 1): Niemann-Pick disease, type C1 (OMIM:257220, 3/4)
- NPHP1 (nephrocystin 1): Senior-Loken syndrome 1 (OMIM:266900, 7/8)
- NPHS2: nephrotic syndrome, type 2 (OMIM:600995, 2/9)
- NR0B1: X-linked adrenal hypoplasia congenita (OMIM:300200, 1/10)
- NR2E3: retinitis pigmentosa 37 (OMIM:611131, 12/13)
- NRAP: dilated cardiomopathy 2N (OMIM:621595, 1/6)
- NRCAM (neuronal cell adhesion molecule): neurodevelopmental disorder with neuromuscular and skeletal abnormalities (OMIM:619833, 1/10)
- NRIP1: congenital anomalies of kidney and urinary tract 3 (OMIM:618270, 1/7)
- NRL: enhanced S-cone syndrome 2 (OMIM:621371, 2/4)
- NSMF: hypogonadotropic hypogonadism 7 with or without anosmia (OMIM:146110, 2/2)
- NT5C2 (5'-nucleotidase, cytosolic II): hereditary spastic paraplegia 45 (OMIM:613162, 4/10)
- NT5C3A: hemolytic anemia due to pyrimidine 5' nucleotidase deficiency (OMIM:266120, 1/4)
- NUP107: Galloway-Mowat syndrome 7 (OMIM:618348, 3/3); ovarian dysgenesis 6 (OMIM:618078, 5/5)
- NUP133: nephrotic syndrome, type 18 (OMIM:618177, 2/3)
- NUP160: nephrotic syndrome, type 19 (OMIM:618178, 2/2)
- NUP54: dystonia 37, early-onset, with striatal lesions (OMIM:620427, 1/3)
- NUP85: nephrotic syndrome, type 17 (OMIM:618176, 3/4)
- OBSCN: rhabdomyolysis, susceptibility to, 1 (OMIM:620235, 3/6)
- OFD1: retinitis pigmentosa 23 (OMIM:300424, 1/2)
- ORAI1 (ORAI calcium release-activated calcium modulator 1): myopathy, tubular aggregate, 2 (OMIM:615883, 1/5)
- OSBPL2: dyschromatosis, ichthyosis, deafness, and atopic disease (OMIM:621400, 2/2)
- OTC: ornithine carbamoyltransferase deficiency (OMIM:311250, 4/68)
- OTULIN: immunodeficiency 107 (OMIM:619986)
- OXGR1: nephrolithiasis, calcium oxalate, 2, with or without nephrocalcinosis (OMIM:620374, 2/6)
- P2RX2: autosomal dominant nonsyndromic hearing loss 41 (OMIM:608224)
- P4HA2: myopia 25, autosomal dominant (OMIM:617238, 9/9)
- PANK2: pantothenate kinase-associated neurodegeneration (OMIM:234200, 9/14)
- PANK4: cataract 49 (OMIM:619593, 3/7)
- PAPPA2: Short stature, Dauber-Argente type (OMIM:619489, 2/2)
- PAX8: hypothyroidism, congenital, nongoitrous, 2 (OMIM:218700, 1/4)
- PAX9: tooth agenesis, selective, 3 (OMIM:604625)
- PDCD10: cerebral cavernous malformation 3 (OMIM:603285)
- PDE11A: pigmented nodular adrenocortical disease, primary, 2 (OMIM:610475, 1/4)
- PDE6H: achromatopsia 6 (OMIM:610024)
- PDGFB: basal ganglia calcification, idiopathic, 5 (OMIM:615483, 6/16)
- PDGFRB: basal ganglia calcification, idiopathic, 4 (OMIM:615007, 1/6); skeletal overgrowth-craniofacial dysmorphism-hyperelastic skin-white matter lesions syndrome (OMIM:616592, 2/2); ocular pterygium-digital keloid dysplasia syndrome (OMIM:621091, 1/3)
- PDK3: Charcot-Marie-Tooth disease X-linked dominant 6 (OMIM:300905, 2/4)
- PDXK: neuropathy, hereditary motor and sensory, type VIc, with optic atrophy (OMIM:618511, 4/5)
- PET117: mitochondrial complex IV deficiency, nuclear type 19 (OMIM:619063, 1/2)
- PEX10: peroxisome biogenesis disorder 6B (OMIM:614871, 1/2)
- PEX11B: peroxisome biogenesis disorder 14B (OMIM:614920, 1/1)
- PEX7: peroxisome biogenesis disorder 9B (OMIM:614879, 1/1)
- PFKM: glycogen storage disease VII (OMIM:232800, 1/3)
- PGK1: glycogen storage disease due to phosphoglycerate kinase 1 deficiency (OMIM:300653, 1/1)
- PHKA2: glycogen storage disease IXa1 (OMIM:306000, 1/13)
- PHKG2: glycogen storage disease IXc (OMIM:613027, 1/2)
- PI4KA: hereditary spastic paraplegia 84 (OMIM:619621, 1/2)
- PIDD1: intellectual developmental disorder, autosomal recessive 75, with neuropsychiatric features and variant lissencephaly (OMIM:619827, 3/9)
- PIK3CD: immunodeficiency 14b, autosomal recessive (OMIM:619281, 1/1)
- PIK3CG: immunodeficiency 97 with autoinflammation (OMIM:619802, 2/2)
- PIK3R1: immunodeficiency 36 with lymphoproliferation (OMIM:616005, 1/4)
- PIK3R5: ataxia with oculomotor apraxia type 3 (OMIM:615217, 2/4)
- PKD2: polycystic kidney disease 2 (OMIM:613095, 2/3)
- PLA2G6: autosomal recessive Parkinson disease 14 (OMIM:612953, 1/3)
- PLAAT3: lipodystrophy, familial partial, type 9 (OMIM:620683, 1/5)
- PLCE1: nephrotic syndrome, type 3 (OMIM:610725, 1/14)
- PLD4: Systemic Lupus Erythematosus 18 (OMIM:621369, 1/5)
- PLEKHG5: Charcot-Marie-Tooth disease recessive intermediate C (OMIM:615376, 2/6)
- PLP1: hereditary spastic paraplegia 2 (OMIM:312920, 3/10)
- PMP2: Charcot-Marie-Tooth disease, demyelinating, type 1G (OMIM:618279, 3/4)
- PMP22: Charcot-Marie-Tooth disease (OMIM:180800); Charcot-Marie-Tooth disease type 1A (OMIM:118220); hereditary neuropathy with liability to pressure palsies (OMIM:162500, 1/1); 1 more
- PMVK: porokeratosis 1, Mibelli type (OMIM:175800)
- PNKP: ataxia - oculomotor apraxia type 4 (OMIM:616267, 4/11)
- PNPLA6: Boucher-Neuhauser syndrome (OMIM:215470, 6/10)
- POLE: intrauterine growth retardation, metaphyseal dysplasia, adrenal hypoplasia congenita, genital anomalies, and immunodeficiency (OMIM:618336, 2/15)
- POLG: mitochondrial DNA depletion syndrome 4b (OMIM:613662, 2/2); sensory ataxic neuropathy, dysarthria, and ophthalmoparesis (OMIM:607459, 1/7); mitochondrial DNA depletion syndrome 1 (OMIM:603041, 1/1)
- POLR3A: leukodystrophy, hypomyelinating, 7, with or without oligodontia and/or hypogonadotropic hypogonadism (OMIM:607694, 10/19)
- POLR3B: leukodystrophy, hypomyelinating, 7, with or without oligodontia and/or hypogonadotropic hypogonadism (OMIM:607694, 10/19)
- POMGNT1: autosomal recessive limb-girdle muscular dystrophy type 2O (OMIM:613157, 1/1)
- POMGNT2: muscular dystrophy-dystroglycanopathy type C8 (OMIM:618135, 1/3)
- POPDC1: autosomal recessive limb-girdle muscular dystrophy type 2X (OMIM:616812, 1/3)
- POPDC2: Cardiac Conduction Disease with or without Dilated Cardiomyopathy 2 (OMIM:621367, 2/6)
- PPA2: sudden cardiac failure, alcohol-induced (OMIM:617223)
- PPARG: PPARG-related familial partial lipodystrophy (OMIM:604367, 1/3)
- PPP1R13L: arrhythmogenic cardiomyopathy with variable ectodermal abnormalities (OMIM:620519, 1/7)
- PPP2CA: Houge-Janssens syndrome 3 (OMIM:618354, 2/9)
- PPT1: neuronal ceroid lipofuscinosis 1 (OMIM:256730, 16/16)
- PRDM16: left ventricular noncompaction 8 (OMIM:615373, 2/3)
- PRDX1: methylmalonic aciduria and homocystinuria type cblC (OMIM:277400, 25/176)
- PRDX3: spinocerebellar ataxia, autosomal recessive 32 (OMIM:619862, 2/5); corneal dystrophy, punctiform and polychromatic pre-descemet (OMIM:619871)
- PRICKLE1: epilepsy, progressive myoclonic, 1B (OMIM:612437)
- PRKAG2: Wolff-Parkinson-White syndrome (OMIM:194200)
- PRKAR1A: pigmented nodular adrenocortical disease, primary, 1 (OMIM:610489, 4/5)
- PRKG2: spondylometaphyseal dysplasia, pagnamenta type (OMIM:619638, 1/3)
- PRKN (parkin RBR E3 ubiquitin protein ligase): autosomal recessive juvenile Parkinson disease 2 (OMIM:600116, 2/10)
- PRKRA: dystonia 16 (OMIM:612067, 4/7)
- PROC: thrombophilia due to protein C deficiency, autosomal recessive (OMIM:612304, 2/9)
- PROK2 (prokineticin 2): hypogonadotropic hypogonadism 7 with or without anosmia (OMIM:146110, 2/2)
- PROKR2: hypogonadotropic hypogonadism 7 with or without anosmia (OMIM:146110, 2/2)
- PRPF4: retinitis pigmentosa 70 (OMIM:615922, 1/4)
- PRPF8: retinitis pigmentosa 13 (OMIM:600059)
- PRRT2: episodic kinesigenic dyskinesia 1 (OMIM:128200, 33/33); infantile convulsions and choreoathetosis (OMIM:602066, 22/24)
- PSENEN: acne inversa, familial, 2 (OMIM:613736, 3/3)
- PSKH1: cholestasis, progressive familial intrahepatic, 13 (OMIM:620962, 1/6)
- PSMC3IP: ovarian dysgenesis 3 (OMIM:614324, 3/3)
- PTCRA (pre T cell antigen receptor alpha): immunodeficiency 126, susceptibility to (OMIM:620931, 2/9)
- PTF1A: pancreatic agenesis 2 (OMIM:615935, 2/14)
- PTPA (protein phosphatase 2 phosphatase activator): Parkinson's disease 25 (OMIM:620482, 4/4)
- PTPRO: nephrotic syndrome, type 6 (OMIM:614196, 5/5)
- PTPRQ (protein tyrosine phosphatase receptor type Q): hearing loss, autosomal dominant 73 (OMIM:617663, 6/7)
- PYGM: glycogen storage disease V (OMIM:232600, 1/6)
- PYROXD1: myofibrillar myopathy 8 (OMIM:617258, 4/9)
- RAB28 (RAB28, member RAS oncogene family): cone-rod dystrophy 18 (OMIM:615374, 3/4)
- RAB7A: Charcot-Marie-Tooth disease type 2B (OMIM:600882, 1/1)
- RAF1: dilated cardiomyopathy 1NN (OMIM:615916, 4/10)
- RC3H1: hemophagocytic lymphohistiocytosis, familial, 6 (OMIM:618998, 1/1)
- RCBTB1: RCBTB1-related retinopathy (OMIM:617175, 1/10)
- RCC1: infection-induced acute-onset axonal neuropathy (OMIM:621333, 3/23)
- REEP1: neuronopathy, distal hereditary motor, type 5B (OMIM:614751, 2/3); hereditary spastic paraplegia 31 (OMIM:610250, 2/6)
- REEP2: hereditary spastic paraplegia 72 (OMIM:615625, 1/13)
- REEP6: retinitis pigmentosa 77 (OMIM:617304, 3/5)
- RELN: epilepsy, familial temporal lobe, 1 (OMIM:600512, 4/12)
- REST: fibromatosis, gingival, 5 (OMIM:617626, 2/8); Wilms tumor 6 (OMIM:616806, 1/18)
- RETREG1: neuropathy, hereditary sensory and autonomic, type 2B (OMIM:613115)
- RHBDF2: palmoplantar keratoderma-esophageal carcinoma syndrome (OMIM:148500)
- RIGI: Singleton-Merten syndrome 2 (OMIM:616298, 4/11)
- RIPOR2: autosomal dominant nonsyndromic hearing loss 21 (OMIM:607017, 8/41)
- RNF216: cerebellar ataxia-hypogonadism syndrome (OMIM:212840, 10/12)
- RNH1 (ribonuclease/angiogenin inhibitor 1): encephalitis, acute, infection-induced, susceptibility to, 12 (OMIM:620461, 1/8)
- RORB: epilepsy, idiopathic generalized, susceptibility to, 15 (OMIM:618357, 8/20)
- RP1: retinitis pigmentosa 1 (OMIM:180100, 8/19)
- RP1L1: occult macular dystrophy (OMIM:613587, 5/16)
- RP2: retinitis pigmentosa 2 (OMIM:312600, 9/24)
- RPA1 (replication protein A1): pulmonary fibrosis and/or bone marrow failure, telomere-related, 6 (OMIM:619767, 2/4)
- RPGRIP1: cone-rod dystrophy 13 (OMIM:608194, 7/17); Leber congenital amaurosis 6 (OMIM:613826, 2/5)
- RPS10: Diamond-Blackfan anemia 9 (OMIM:613308, 1/4)
- RPS6KC1: neurodevelopmental disorder with spasticity, thin corpus callosum, and decreased brain white matter (OMIM:621460, 1/11)
- RRAGD: hypomagnesemia 7, renal, with or without dilated cardiomyopathy (OMIM:620152, 3/9)
- RRM1: progressive external ophthalmoplegia with mitochondrial dna deletions, autosomal recessive 6 (OMIM:620647, 1/5)
- RRP12: Idiopathic Basal Ganglia Calcification 11 (OMIM:621452, 2/5)
- RTN2: neuronopathy, distal hereditary motor, autosomal recessive 11, with spasticity (OMIM:620854, 4/13)
- RYR1: King Denborough syndrome (OMIM:619542, 3/4)
- RYR2: catecholaminergic polymorphic ventricular tachycardia 1 (OMIM:604772, 1/4)
- RYR3: congenital myopathy 20 (OMIM:620310, 1/1)
- SAMD7: macular dystrophy with or without cone dysfunction (OMIM:620762, 1/8)
- SAMD9L: spinocerebellar ataxia 49 (OMIM:619806, 2/9)
- SBF1: Charcot-Marie-Tooth disease type 4B3 (OMIM:615284, 3/3)
- SBF2: Charcot-Marie-Tooth disease type 4B2 (OMIM:604563, 12/14)
- SCARB2: action myoclonus-renal failure syndrome (OMIM:254900, 1/2)
- SCN1A: migraine, familial hemiplegic, 3 (OMIM:609634, 16/17)
- SCN4A: congenital myasthenic syndrome 16 (OMIM:614198, 1/1); hypokalemic periodic paralysis, type 2 (OMIM:613345, 1/1)
- SCN4B: long QT syndrome 10 (OMIM:611819, 1/3)
- SCN5A (sodium voltage-gated channel alpha subunit 5): long QT syndrome 3 (OMIM:603830, 3/5); sick sinus syndrome 1 (OMIM:608567); dilated cardiomyopathy 1E (OMIM:601154, 3/8)
- SCN9A: primary erythermalgia (OMIM:133020)
- SCNN1A: bronchiectasis with or without elevated sweat chloride 2 (OMIM:613021, 1/1)
- SCNN1B: Liddle syndrome 1 (OMIM:177200, 1/3)
- SCNN1G (sodium channel epithelial 1 subunit gamma): Liddle syndrome 2 (OMIM:618114, 3/7)
- SCO2: cardioencephalomyopathy, fatal infantile, due to cytochrome c oxidase deficiency 1 (OMIM:604377, 2/4)
- SCP2: sterol carrier protein 2 deficiency (OMIM:613724, 1/1)
- SDHD: pheochromocytoma/paraganglioma syndrome 1 (OMIM:168000, 9/49)
- SEC23B: congenital dyserythropoietic anemia type 2 (OMIM:224100, 13/33)
- SEC61A1: immunodeficiency, common variable, 15 (OMIM:620670, 2/10); hyperuricemic nephropathy, familial juvenile type 4 (OMIM:617056, 1/3)
- SEMA3A: hypogonadotropic hypogonadism 7 with or without anosmia (OMIM:146110, 2/2)
- SEMA3E: hypogonadotropic hypogonadism 7 with or without anosmia (OMIM:146110, 2/2)
- SERPINB7: palmoplantar keratoderma, Nagashima type (OMIM:615598, 2/13)
- SETX: amyotrophic lateral sclerosis type 4 (OMIM:602433)
- SFRP4: Pyle disease (OMIM:265900, 2/4)
- SGCA: autosomal recessive limb-girdle muscular dystrophy type 2D (OMIM:608099, 5/5)
- SGCB (sarcoglycan beta): autosomal recessive limb-girdle muscular dystrophy type 2E (OMIM:604286, 7/7)
- SGCD: dilated cardiomyopathy 1L (OMIM:606685, 2/7)
- SGCE: myoclonic dystonia 11 (OMIM:159900, 25/41)
- SGCG: autosomal recessive limb-girdle muscular dystrophy type 2C (OMIM:253700, 3/20)
- SGO1: chronic atrial and intestinal dysrhythmia (OMIM:616201, 8/17)
- SGPL1: nephrotic syndrome 14 (OMIM:617575, 1/8)
- SH3BP2: cherubism (OMIM:118400, 17/24)
- SH3TC2: Charcot-Marie-Tooth disease type 4C (OMIM:601596, 8/17)
- SHANK3: schizophrenia 15 (OMIM:613950, 1/4)
- SIGMAR1: autosomal recessive distal spinal muscular atrophy 2 (OMIM:605726, 3/3)
- SLC12A3: Gitelman syndrome (OMIM:263800)
- SLC12A5: epilepsy, idiopathic generalized, susceptibility to, 14 (OMIM:616685, 3/7)
- SLC13A3: leukoencephalopathy, acute reversible, with increased urinary alpha-ketoglutarate (OMIM:618384, 1/2)
- SLC16A1: ketoacidosis due to monocarboxylate transporter-1 deficiency (OMIM:616095, 1/9)
- SLC16A12: juvenile cataract-microcornea-renal glucosuria syndrome (OMIM:612018)
- SLC17A9: porokeratosis 8, disseminated superficial actinic type (OMIM:616063)
- SLC19A1: megaloblastic anemia, folate-responsive (OMIM:601775, 1/1)
- SLC19A2: thiamine-responsive megaloblastic anemia syndrome (OMIM:249270, 3/7)
- SLC19A3: biotin-responsive basal ganglia disease (OMIM:607483, 11/12)
- SLC25A15: ornithine translocase deficiency (OMIM:238970, 1/2)
- SLC25A19: progressive demyelinating neuropathy with bilateral striatal necrosis (OMIM:613710, 2/4)
- SLC26A3: congenital secretory chloride diarrhea 1 (OMIM:214700, 1/5)
- SLC2A1: childhood onset GLUT1 deficiency syndrome 2 (OMIM:612126, 2/4)
- SLC2A10: arterial tortuosity syndrome (OMIM:208050, 2/16)
- SLC30A9: psychomotor regression-oculomotor apraxia-movement disorder-nephropathy syndrome (OMIM:617595, 1/6)
- SLC34A2: pulmonary alveolar microlithiasis (OMIM:265100, 3/8)
- SLC37A4: congenital disorder of glycosylation, type IIw (OMIM:619525, 3/7)
- SLC39A14: hyperostosis cranialis interna (OMIM:144755)
- SLC39A5: myopia 24, autosomal dominant (OMIM:615946, 5/5)
- SLC4A1: autosomal dominant distal renal tubular acidosis (OMIM:179800)
- SLC4A3: short QT syndrome 7 (OMIM:620231)
- SLC52A3: Brown-Vialetto-van Laere syndrome 1 (OMIM:211530, 4/9)
- SLC5A6: peripheral motor neuropathy, childhood-onset, biotin-responsive (OMIM:619903, 5/5)
- SLC5A7: neuronopathy, distal hereditary motor, type 7A (OMIM:158580)
- SLC6A1: epilepsy with myoclonic atonic seizures (OMIM:616421, 1/10)
- SLC6A2: postural orthostatic tachycardia syndrome due to NET deficiency (OMIM:604715, 2/2)
- SLC7A6OS: epilepsy, progressive myoclonic, 12 (OMIM:619191, 4/6)
- SLCO2A1: hypertrophic osteoarthropathy, primary, autosomal recessive, 2 (OMIM:614441, 2/5)
- SMAD4: juvenile polyposis/hereditary hemorrhagic telangiectasia syndrome (OMIM:175050, 9/13)
- SMAD9: pulmonary hypertension, primary, 2 (OMIM:615342, 1/1)
- SMN1: spinal muscular atrophy, type III (OMIM:253400, 1/2)
- SMN2 (survival of motor neuron 2, centromeric): spinal muscular atrophy, type III (OMIM:253400, 1/2)
- SMPD1: Niemann-Pick disease type B (OMIM:607616, 2/15)
- SNF8: neurodevelopmental disorder plus optic atrophy (OMIM:620784, 2/4)
- SNORD118: leukoencephalopathy with calcifications and cysts (OMIM:614561, 8/37)
- SNUPN: muscular dystrophy, limb-girdle, autosomal recessive 29 (OMIM:620793, 4/23)
- SOCS1: autoinflammatory syndrome with immunodeficiency (OMIM:619375, 3/10)
- SOHLH1: ovarian dysgenesis 5 (OMIM:617690, 3/4)
- SOX10: hypogonadotropic hypogonadism 7 with or without anosmia (OMIM:146110, 2/2)
- SOX17: primary pulmonary hypertension 7 (OMIM:621248, 8/27)
- SPG11: hereditary spastic paraplegia 11 (OMIM:604360, 2/22); amyotrophic lateral sclerosis type 5 (OMIM:602099, 10/23); Charcot-Marie-Tooth disease axonal type 2X (OMIM:616668)
- SPG7: hereditary spastic paraplegia 7 (OMIM:607259, 1/3)
- SPIDR: ovarian dysgenesis 9 (OMIM:619665, 2/2)
- SPINK5: Netherton syndrome (OMIM:256500, 1/1)
- SPRY4: hypogonadotropic hypogonadism 7 with or without anosmia (OMIM:146110, 2/2)
- SPTAN1: neuronopathy, distal hereditary motor, autosomal dominant 11 (OMIM:620528, 6/13); spastic paraplegia 91, autosomal dominant, with or without cerebellar ataxia (OMIM:620538, 15/25)
- SPTLC1: amyotrophic lateral sclerosis 27, juvenile (OMIM:620285, 7/15)
- SPTLC2: neuropathy, hereditary sensory and autonomic, type 1C (OMIM:613640, 2/2)
- SRA1: hypogonadotropic hypogonadism 7 with or without anosmia (OMIM:146110, 2/2)
- SSBP1: optic atrophy 13 with retinal and foveal abnormalities (OMIM:165510, 7/18)
- STAT1: autoimmune enteropathy and endocrinopathy - susceptibility to chronic infections syndrome (OMIM:614162, 2/5); Mendelian susceptibility to mycobacterial diseases due to partial STAT1 deficiency (OMIM:614892, 1/2)
- STAT3: STAT3-related early-onset multisystem autoimmune disease (OMIM:615952, 4/13)
- STIM1: myopathy, tubular aggregate, 1 (OMIM:160565, 2/11)
- STK4: combined immunodeficiency due to STK4 deficiency (OMIM:614868, 1/3)
- STN1: cerebroretinal microangiopathy with calcifications and cysts 2 (OMIM:617341, 1/2)
- STT3A (STT3 oligosaccharyltransferase complex catalytic subunit A): congenital disorder of glycosylation, type Iw, autosomal dominant (OMIM:619714, 3/16)
- STX1B: generalized epilepsy with febrile seizures plus, type 9 (OMIM:616172, 1/25)
- SVIL: myofibrillar myopathy 10 (OMIM:619040, 1/4)
- SYNE2: Emery-Dreifuss muscular dystrophy 5, autosomal dominant (OMIM:612999, 1/1)
- TAC3: hypogonadotropic hypogonadism 7 with or without anosmia (OMIM:146110, 2/2)
- TACO1: mitochondrial complex IV deficiency, nuclear type 8 (OMIM:619052, 4/5)
- TACR3: hypogonadotropic hypogonadism 7 with or without anosmia (OMIM:146110, 2/2)
- TANGO2: recurrent metabolic encephalomyopathic crises-rhabdomyolysis-cardiac arrhythmia-intellectual disability syndrome (OMIM:616878, 2/12)
- TBC1D8B: nephrotic syndrome, type 20 (OMIM:301028, 1/6)
- TBK1: encephalopathy, acute, infection-induced (herpes-specific), susceptibility to, 8 (OMIM:617900, 1/2)
- TBX18: congenital anomalies of kidney and urinary tract 2 (OMIM:143400, 5/12)
- TCF4 (transcription factor 4): Pitt-Hopkins syndrome (OMIM:610954, 4/5)
- TDP1: spinocerebellar ataxia, autosomal recessive, with axonal neuropathy 1 (OMIM:607250, 3/3)
- TECRL: catecholaminergic polymorphic ventricular tachycardia 3 (OMIM:614021, 1/1)
- TENM4: tremor, hereditary essential, 5 (OMIM:616736, 7/21)
- TERT: dyskeratosis congenita, autosomal dominant 2 (OMIM:613989, 1/6)
- TGFB1 (transforming growth factor beta 1): Camurati-Engelmann disease (OMIM:131300)
- TGFB3: arrhythmogenic right ventricular dysplasia 1 (OMIM:107970, 1/2)
- TGFBI: epithelial basement membrane dystrophy (OMIM:121820, 1/7); granular corneal dystrophy type II (OMIM:607541, 4/5)
- TGFBR1: multiple self-healing squamous epithelioma (OMIM:132800)
- TGFBR2: Loeys-Dietz syndrome 2 (OMIM:610168, 1/2)
- THAP1 (THAP domain containing 1): torsion dystonia 6 (OMIM:602629, 16/28)
- THRB: thyroid hormone resistance, generalized, autosomal recessive (OMIM:274300, 1/1)
- TIE1: lymphatic malformation 11 (OMIM:619401, 2/3)
- TINF2: dyskeratosis congenita, autosomal dominant 3 (OMIM:613990, 4/12)
- TLCD3B: cone-rod dystrophy 22 (OMIM:619531, 1/4)
- TLR3: immunodeficiency 83, susceptibility to viral infections (OMIM:613002, 1/1)
- TLR7: systemic lupus erythematosus 17 (OMIM:301080, 2/3)
- TLR8: immunodeficiency 98 with autoinflammation, X-linked (OMIM:301078, 3/6)
- TMC1: autosomal dominant nonsyndromic hearing loss 36 (OMIM:606705); autosomal recessive nonsyndromic hearing loss 7 (OMIM:600974, 18/31)
- TMEM126B: mitochondrial complex I deficiency, nuclear type 29 (OMIM:618250, 1/3)
- TMEM151A: episodic kinesigenic dyskinesia 3 (OMIM:620245, 20/20)
- TMEM216: retinitis pigmentosa 98 (OMIM:620996, 23/55)
- TMEM53: craniotubular dysplasia, Ikegawa type (OMIM:619727, 1/5)
- TNC: autosomal dominant nonsyndromic hearing loss 56 (OMIM:615629)
- TNFAIP3: autoinflammatory syndrome, familial, Behcet-like 1 (OMIM:616744, 5/11)
- TNFRSF4 (TNF receptor superfamily member 4): combined immunodeficiency due to OX40 deficiency (OMIM:615593)
- TNFRSF9: immunodeficiency 109 with lymphoproliferation (OMIM:620282, 1/2)
- TNNC1: hypertrophic cardiomyopathy 13 (OMIM:613243, 2/4)
- TNNI3: dilated cardiomyopathy 1FF (OMIM:613286, 3/5)
- TNNT1: nemaline myopathy 5C, autosomal dominant (OMIM:620389, 6/8)
- TNNT2: dilated cardiomyopathy 1D (OMIM:601494, 1/8)
- TNPO3: autosomal dominant limb-girdle muscular dystrophy type 1F (OMIM:608423)
- TOM1: immunodeficiency 85 and autoimmunity (OMIM:619510, 1/2)
- TOR1AIP1: autosomal recessive limb-girdle muscular dystrophy type 2Y (OMIM:617072, 1/2)
- TPM2: congenital myopathy 23 (OMIM:609285, 1/2)
- TPM3: congenital myopathy 4B, autosomal recessive (OMIM:609284)
- TRAF3: immunodeficiency 132B (OMIM:621096, 1/3)
- TRAF3IP2: candidiasis, familial, 8 (OMIM:615527, 1/2)
- TRAPPC2: spondyloepiphyseal dysplasia tarda, X-linked (OMIM:313400, 2/2)
- TRDN: catecholaminergic polymorphic ventricular tachycardia 1 (OMIM:604772, 1/4)
- TRIM63 (tripartite motif containing 63): hypertrophic cardiomyopathy 31 (OMIM:621270, 1/1)
- TRNT1 (tRNA nucleotidyl transferase 1): retinitis pigmentosa and erythrocytic microcytosis (OMIM:616959, 1/3)
- TRPM3: cataract 50 with or without glaucoma (OMIM:620253, 13/29)
- TRPV4: Digital Arthropathy-Brachydactyly, Familial (OMIM:606835, 7/7); spondylometaphyseal dysplasia, Kozlowski type (OMIM:184252, 2/6)
- TRU-TCA1-1: thyroid hormone metabolism, abnormal, 3 (OMIM:620198, 1/1)
- TSPOAP1: dystonia 22, juvenile-onset (OMIM:620453, 3/3)
- TTBK2: spinocerebellar ataxia type 11 (OMIM:604432, 7/20)
- TTC19: mitochondrial complex III deficiency nuclear type 2 (OMIM:615157, 2/4)
- TTPA: familial isolated deficiency of vitamin E (OMIM:277460, 2/2)
- TUB (TUB bipartite transcription factor): retinal dystrophy and obesity (OMIM:616188, 1/1)
- TUBA3D: keratoconus 9 (OMIM:617928, 2/2)
- TUBA4A: spastic ataxia 11, autosomal dominant (OMIM:621226, 6/24)
- TUBB4A: torsion dystonia 4 (OMIM:128101, 3/8)
- TULP3: hepatorenocardiac degenerative fibrosis (OMIM:619902, 2/15)
- TWNK: sensory ataxic neuropathy, dysarthria, and ophthalmoparesis (OMIM:607459, 1/7)
- TYMP: mitochondrial DNA depletion syndrome 1 (OMIM:603041, 1/1)
- TYMS: digenic dyskeratosis congenita (OMIM:620040, 1/9)
- UBA5: spinocerebellar ataxia, autosomal recessive 24 (OMIM:617133, 1/2)
- UBAP1: spastic paraplegia 80, autosomal dominant (OMIM:618418, 18/28)
- UBAP1L: Zeitz-Han retinal dystrophy (OMIM:621558, 2/13)
- UBAP2L: neurodevelopmental disorder with impaired language, behavioral abnormalities, and dysmorphic facies (OMIM:620494, 14/24)
- UBIAD1: Schnyder corneal dystrophy (OMIM:121800)
- UBQLN2: amyotrophic lateral sclerosis type 15 (OMIM:300857, 1/35)
- UCHL1: early-onset progressive neurodegeneration-blindness-ataxia-spasticity syndrome (OMIM:615491, 3/3); spastic paraplegia 79A, autosomal dominant, with ataxia (OMIM:620221)
- UMOD: familial juvenile hyperuricemic nephropathy type 1 (OMIM:162000, 20/33)
- UNC13D: familial hemophagocytic lymphohistiocytosis 3 (OMIM:608898, 5/15)
- USP48: hearing loss, autosomal dominant 85 (OMIM:620227, 1/8)
- USP53: cholestasis, progressive familial intrahepatic, 7, with or without hearing loss (OMIM:619658, 2/7)
- VAMP1: spastic ataxia 1 (OMIM:108600)
- VHL: Chuvash polycythemia (OMIM:263400, 1/7)
- VMA12: TMEM199-CDG (OMIM:616829, 3/4)
- VPS16: dystonia 30 (OMIM:619291, 11/18)
- VPS4B: dentin dysplasia type IB (OMIM:621440)
- VRK1: neuronopathy, distal hereditary motor, autosomal recessive 10 (OMIM:620542, 3/3)
- VWA8: retinitis pigmentosa 97 (OMIM:620422, 5/9)
- WARS1: neuronopathy, distal hereditary motor, type 9 (OMIM:617721, 7/7)
- WARS2: parkinsonism-dystonia 3, childhood-onset (OMIM:619738, 3/6)
- WDR11: hypogonadotropic hypogonadism 7 with or without anosmia (OMIM:146110, 2/2)
- WDR19: Senior-Loken syndrome 8 (OMIM:616307, 1/2); nephronophthisis 13 (OMIM:614377, 3/4)
- WFDC2: bronchiectasis and nasal polyposis (OMIM:620984, 4/9)
- WFS1: Wolfram-like syndrome (OMIM:614296, 6/7); Wolfram syndrome 1 (OMIM:222300, 5/10); autosomal dominant nonsyndromic hearing loss 6 (OMIM:600965)
- WRN: Werner syndrome (OMIM:277700, 1/1)
- XPA: xeroderma pigmentosum group A (OMIM:278700, 1/1)
- YEATS2: epilepsy, familial adult myoclonic, 4 (OMIM:615127, 3/13)
- ZFPM2: diaphragmatic hernia 3 (OMIM:610187, 1/7)
- ZMYND10: primary ciliary dyskinesia 22 (OMIM:615444, 1/5)
- ZNF408 (zinc finger protein 408): exudative vitreoretinopathy 6 (OMIM:616468, 1/6)
- ZNF513 (zinc finger protein 513): retinitis pigmentosa 58 (OMIM:613617, 4/4)
- ZNF862: gingival fibromatosis 6 (OMIM:620999, 2/4)
- ZNFX1: immunodeficiency 91 and hyperinflammation (OMIM:619644, 1/4)
- ZSWIM7 (zinc finger SWIM-type containing 7): ovarian dysgenesis 10 (OMIM:619834, 2/2)
